# esophagus muscularis mucosa

Organism: Mus musculus
Source: Alliance of Genome Resources curated wild-type expression
Aspect: anatomical structure

Genes expressed here (2):
- Axl (AXL receptor tyrosine kinase): (TS28, knock-in reporter)
- Cacng4 (calcium channel, voltage-dependent, gamma subunit 4): (TS28, knock-in reporter)

Identifier: EMAPA:26989
Parent terms: part of esophagus mucosa
